Organism: Homo sapiens
Source: miEAA, GO Annotations mature

microRNAs (1):
- hsa-miR-206

microRNA set: positive regulation of amyloid-beta formation (GO:1902004)
